# slik (saga-like) complex

Organism: Homo sapiens
Source: Harmonizome dataset COMPARTMENTS Text-mining Protein Localization Evidence Scores
Set type: cellular component
Association: protein-cellular component associations from automated text-mining of biomedical literature
Measurement: association by text-mining

A SAGA-type histone acetyltransferase complex that contains Rtg2 and a smaller form of Spt7 than the fungal SAGA complex, and lacks Spt8. The complex is involved in the yeast retrograde response pathway, which is important for gene expression changes during mitochondrial dysfunction. (Gene Ontology, GO_0046695)

Genes (20):
- TAF8 (TATA-box binding protein associated factor 8)
- BTAF1 (B-TFIID TATA-box binding protein associated factor 1)
- TAF1L (TATA-box binding protein associated factor 1 like)
- TAF1 (TATA-box binding protein associated factor 1)
- ATXN7 (ataxin 7)
- CHD1 (chromodomain helicase DNA binding protein 1)
- GTF2B (general transcription factor IIB)
- PRC1 (protein regulator of cytokinesis 1)
- TBP (TATA-box binding protein)
- PTMS (parathymosin)
- H2BC26 (H2B clustered histone 26)
- H2BC9 (H2B clustered histone 9)
- H2BC18 (H2B clustered histone 18)
- H2BC5 (H2B clustered histone 5)
- H2BC4 (H2B clustered histone 4)
- H2BC7 (H2B clustered histone 7)
- H2BC1 (H2B clustered histone 1)
- OPRM1 (opioid receptor mu 1)
- HMGB1 (high mobility group box 1)
- TOP1 (DNA topoisomerase I)
